catalase activity
Danio rerio, Gene Ontology annotations

Catalysis of the reaction: 2 H2O2 = O2 + 2 H2O.

Identifier: GO:0004096
Synonyms: catalase reaction
Parent terms: is a peroxidase activity
Aspect: molecular function
Evidence codes: IBA biological aspect of ancestor; IEA electronic annotation

Genes annotated directly (1):
- cat (catalase): enables, IEA; IBA
